KEGG_MEDICUS_REFERENCE_NFASC_INTERACTIONS
Homo sapiens, MSigDB 2026.2.Hs, KEGG MEDICUS pathways

Pathway Definition from KEGG: (GLDN,NRCAM,(CNTN1+CNTNAP1)) == NFASC -> (ANK2/3+SPTAN1+SPTBN),(EZR+ACTB,ACTG1),SCN8A. NFASC interactions. Pathway ID: N01935. Pathway type: Reference. Pathway class: nt06546 IgSF CAM signaling.

Exact source: N01935

Members (16):
- ACTG1 (actin gamma 1)
- SCN8A (sodium voltage-gated channel alpha subunit 8)
- NRCAM (neuronal cell adhesion molecule)
- SPTBN1 (spectrin beta, non-erythrocytic 1)
- ANK3 (ankyrin 3)
- CNTNAP1 (contactin associated protein 1)
- SPTBN2 (spectrin beta, non-erythrocytic 2)
- SPTAN1 (spectrin alpha, non-erythrocytic 1)
- ANK2 (ankyrin 2)
- SPTBN4 (spectrin beta, non-erythrocytic 4)
- NFASC (neurofascin)
- SPTBN5 (spectrin beta, non-erythrocytic 5)
- CNTN1 (contactin 1)
- ACTB (actin beta)
- EZR (ezrin)
- GLDN (gliomedin)
